hepatoblast differentiation (GO:0061017)
Mus musculus, miEAA, GO Annotations indirect mature

microRNAs (10):
mmu-miR-137-3p mmu-miR-153-3p mmu-miR-17-5p mmu-miR-1894-5p mmu-miR-20a-5p mmu-miR-3473c mmu-miR-363-3p mmu-miR-692 mmu-miR-802-5p mmu-miR-92a-3p
